Organism: Homo sapiens
Source: Probes & Drugs

Targets (64):
- ADK (adenosine kinase): biochemical pActivity 5.6
- ANKK1 (ankyrin repeat and kinase domain containing 1): biochemical pActivity 5.21
- ATM (ATM serine/threonine kinase): inhibitor; biochemical pActivity 6.58
- BMP2K (BMP2 inducible kinase): biochemical pActivity 5.87
- BRSK2 (BR serine/threonine kinase 2): biochemical pActivity 5.08
- CAMK2A (calcium/calmodulin dependent protein kinase II alpha): biochemical pActivity 6.0
- CAMK2B (calcium/calmodulin dependent protein kinase II beta): biochemical pActivity 5.54
- CAMK2D (calcium/calmodulin dependent protein kinase II delta): biochemical pActivity 6.21
- CAMK2G (calcium/calmodulin dependent protein kinase II gamma): biochemical pActivity 5.89
- CDK7 (cyclin dependent kinase 7): biochemical pActivity 5.11
- CSNK2A1 (casein kinase 2 alpha 1): biochemical pActivity 5.14
- CSNK2A2 (casein kinase 2 alpha 2): biochemical pActivity 6.0
- DAPK1 (death associated protein kinase 1): biochemical pActivity 5.85
- DAPK2 (death associated protein kinase 2): biochemical pActivity 5.54
- DAPK3 (death associated protein kinase 3): biochemical pActivity 5.26
- EIF2AK4 (eukaryotic translation initiation factor 2 alpha kinase 4): biochemical pActivity 5.39
- FLT3 (fms related receptor tyrosine kinase 3): biochemical pActivity 6.19
- GRK4 (G protein-coupled receptor kinase 4): biochemical pActivity 5.55
- GRK7 (G protein-coupled receptor kinase 7): biochemical pActivity 5.12
- IRAK1 (interleukin 1 receptor associated kinase 1): biochemical pActivity 5.19
- IRAK3 (interleukin 1 receptor associated kinase 3): biochemical pActivity 5.46
- KIT (KIT proto-oncogene, receptor tyrosine kinase): biochemical pActivity 5.47
- MAP3K1 (mitogen-activated protein kinase kinase kinase 1): inhibitor; biochemical pActivity 6.99
- MAP3K19 (mitogen-activated protein kinase kinase kinase 19): biochemical pActivity 5.55
- MAP3K9 (mitogen-activated protein kinase kinase kinase 9): biochemical pActivity 5.52
- MAP4K2 (mitogen-activated protein kinase kinase kinase kinase 2): biochemical pActivity 5.5
- MERTK (MER proto-oncogene, tyrosine kinase): biochemical pActivity 5.34
- NEK1 (NIMA related kinase 1): biochemical pActivity 5.75
- NEK2 (NIMA related kinase 2): inhibitor; biochemical pActivity 6.58
- NEK5 (NIMA related kinase 5): biochemical pActivity 5.96
- NEK9 (NIMA related kinase 9): biochemical pActivity 5.96
- NIM1K (NIM1 serine/threonine protein kinase): biochemical pActivity 5.19
- NUAK2 (NUAK family kinase 2): inhibitor; biochemical pActivity 5.89
- PDGFRB (platelet derived growth factor receptor beta): biochemical pActivity 5.54
- PIK3C2B (phosphatidylinositol-4-phosphate 3-kinase catalytic subunit type 2 beta): biochemical pActivity 5.55
- PIK3CB (phosphatidylinositol-4,5-bisphosphate 3-kinase catalytic subunit beta): biochemical pActivity 5.7
- PIK3CD (phosphatidylinositol-4,5-bisphosphate 3-kinase catalytic subunit delta): inhibitor; biochemical pActivity 6.67
- PIK3CG (phosphatidylinositol-4,5-bisphosphate 3-kinase catalytic subunit gamma): biochemical pActivity 5.72
- PIM1 (Pim-1 proto-oncogene, serine/threonine kinase): biochemical pActivity 6.6
- PIM3 (Pim-3 proto-oncogene, serine/threonine kinase): biochemical pActivity 5.96
- PIP4K2B (phosphatidylinositol-5-phosphate 4-kinase type 2 beta): biochemical pActivity 5.35
- PIP4K2C (phosphatidylinositol-5-phosphate 4-kinase type 2 gamma): biochemical pActivity 5.55
- PIP5K1A (phosphatidylinositol-4-phosphate 5-kinase type 1 alpha): biochemical pActivity 6.11
- PIP5K1C (phosphatidylinositol-4-phosphate 5-kinase type 1 gamma): biochemical pActivity 5.17
- PKN2 (protein kinase N2): biochemical pActivity 6.21
- PLK1 (polo like kinase 1): inhibitor; biochemical pActivity 9.3; drug target
- PLK2 (polo like kinase 2): biochemical pActivity 6.18
- PLK3 (polo like kinase 3): biochemical pActivity 6.06
- PRKCD (protein kinase C delta): biochemical pActivity 5.52
- PRKCI (protein kinase C iota): biochemical pActivity 5.24
- PRKD3 (protein kinase D3): biochemical pActivity 5.72
- RIOK1 (RIO kinase 1): biochemical pActivity 5.47
- RIOK3 (RIO kinase 3): biochemical pActivity 5.64
- ROCK1 (Rho associated coiled-coil containing protein kinase 1): biochemical pActivity 5.31
- RPS6KA2 (ribosomal protein S6 kinase A2): biochemical pActivity 5.92
- RPS6KA3 (ribosomal protein S6 kinase A3): biochemical pActivity 6.72
- RPS6KA4 (ribosomal protein S6 kinase A4): biochemical pActivity 6.13
- RPS6KA6 (ribosomal protein S6 kinase A6): biochemical pActivity 6.46
- SLK (STE20 like kinase): biochemical pActivity 5.78
- SRPK3 (SRSF protein kinase 3): biochemical pActivity 5.12
- STK10 (serine/threonine kinase 10): biochemical pActivity 6.48
- TAOK3 (TAO kinase 3): biochemical pActivity 5.85
- TIE1 (tyrosine kinase with immunoglobulin like and EGF like domains 1): biochemical pActivity 5.85
- ULK2 (unc-51 like autophagy activating kinase 2): biochemical pActivity 5.85

Compound: GSK461364
